Halocynthia roretzi: curated Gene Ontology annotations
Source: UniProt-GOA
Evidence codes: EXP inferred from experiment; IDA direct assay; ISS sequence or structural similarity

fertilization (biological process, GO:0009566)
- OVCH (Ovochymase): involved in, IDA PMID:26896838

oogenesis (biological process, GO:0048477)
- OVCH: involved in, IDA PMID:26896838

peptidyl-lysine dimethylation (biological process, GO:0018027)
- setd7 (Histone-lysine N-methyltransferase SETD7): involved in, ISS

peptidyl-lysine monomethylation (biological process, GO:0018026)
- setd7: involved in, ISS

positive regulation of smoothened signaling pathway (biological process, GO:0045880)
- setd7: involved in, ISS

pronephric nephron development (biological process, GO:0039019)
- Q25147 (Protein transport protein Sec61 subunit alpha): involved in, ISS

ATP hydrolysis activity (molecular function, GO:0016887)
- MA1A (Actin, muscle 1A): enables, ISS
- CA1 (Actin, nonmuscle): enables, ISS
- MA2 (Actin, muscle 2/4/4A): enables, ISS

histone H3K4 monomethyltransferase activity (molecular function, GO:0140945)
- setd7: enables, ISS

histone methyltransferase activity (molecular function, GO:0042054)
- setd7: enables, ISS

protein-lysine N-methyltransferase activity (molecular function, GO:0016279)
- setd7: enables, ISS

thyroxine 5'-deiodinase activity (molecular function, GO:0004800)
- Q6U6H1 (Thyroxine 5'-deiodinase): enables, IDA PMID:14657009

chromosome (cellular component, GO:0005694)
- setd7: located in, ISS

endoplasmic reticulum membrane (cellular component, GO:0005789)
- Q25147: located in, ISS

extracellular region (cellular component, GO:0005576)
- Q966V2 (Spermosin): located in, EXP PMID:8670234
- OVCH: located in, ISS

membrane (cellular component, GO:0016020)
- Q6U6H1: located in, IDA PMID:14657009

nucleus (cellular component, GO:0005634)
- Q6U6H1: located in, IDA PMID:14657009
- setd7: located in, ISS
